CYP39A1 (Homo sapiens): relations recorded in MSigDB transcription factor motif sets

CYP39A1 has its expression controlled by ESR1; ESRRA; RORA.